Organism: Caenorhabditis elegans
Source: Gene Ontology annotations
Aspect: cellular component
Evidence codes: IBA biological aspect of ancestor; IDA direct assay

Genes annotated directly (6):
- ifet-1 (Translational repressor ifet-1): part of, IDA (part of oocyte) PMID:25261697
- fask-1 (RAP domain-containing protein): is active in, IBA
- cgh-1 (ATP-dependent RNA helicase cgh-1): part of, IDA (part of oocyte) PMID:25261697
- lin-41 (Protein lin-41): part of, IDA (part of oocyte) PMID:25261697
- car-1 (Protein LSM14 homolog car-1): part of, IDA (part of oocyte) PMID:25261697
- oma-1 (CCCH-type zinc finger protein oma-1): part of, IDA (part of oocyte) PMID:25261697

Further genes annotated to more specific terms (202):
ain-1, alg-1, alg-2, alg-3, alg-4, alg-5, asd-2, atx-2, B0511.6, C35D6.4, C46F11.4, casc-3, ccar-1, ccch-1, ccch-2, ccch-5, ccf-1, cdc-5L, cid-1, cpf-2, csr-1, dcap-1, dcap-2, dcs-1, dct-13,
ddx-10, ddx-17, ddx-19, ddx-23, ddx-27, ddx-46, deps-1, disl-2, dpf-3, drh-3, edc-3, edc-4, ego-1, eif-4A3, ergo-1, exc-7, F21D5.7, F33D11.10, F38C2.7, F57B9.3, fbf-2, fib-1, frg-1, gld-1, gld-2,
gld-3, gld-4, glh-1, glh-2, glh-3, glh-4, gls-1, gtbp-1, H20J04.4, hpo-40, hrde-1, hsf-1, ife-1, ife-2, inf-1, K04F10.7, K07A1.15, laf-1, larp-1, larp-5, let-711, let-756, let-858, lsm-1, lsm-3,
lsm-4, lsm-6, lsy-2, mbk-2, meg-1, meg-2, meg-3, meg-4, mel-46, mex-1, mex-3, mex-5, mex-6, moe-3, mps-1, mut-14, mut-15, mut-16, mut-7, nhl-2, npp-10, nrde-2, nrde-3, ntl-2.2, ntl-3,
ntl-9, nyn-3, oma-2, paa-1, pab-1, pab-2, pan-1, panl-2, panl-3, par-1, par-3, par-6, parn-1, parn-2, patr-1, pfs-2, pgl-1, pgl-2, pgl-3, pid-4, pid-5, pie-1, plp-1, pos-1, ppw-1,
ppw-2, pqn-59, prg-1, psme-4, puf-5, puf-8, rbd-1, rde-1, rde-12, rde-2, rde-3, rde-8, rege-1, rle-1, rnp-1, rnp-4, rnp-9, rsp-2, rsp-3, rsp-4, rsp-5, rsp-6, rsr-2, rsy-1, sacy-1,
sago-1, sago-2, sel-13, sir-2.4, snr-1, snr-3, snr-6, snr-7, sop-2, sor-1, sox-4, spn-4, spop-1, ssb-1, stau-1, sup-12, sut-2, sut-6, syd-9, sydn-1, T07F10.3, T26G10.1, T28B8.3, T28B8.4, tag-250,
tcab-1, tdrd-3, tgs-1, tiar-1, tiar-2, uaf-1, unc-75, vab-23, vbh-1, vrk-1, W03F9.1, wago-1, wago-10, wago-4, wago-5, Y116A8C.19, Y116A8C.20, Y24D9B.1, Y51H4A.13, Y54G11A.3, Y57G11A.5, Y59E9AR.2, Y59E9AR.8, Y60A9.3, Y94H6A.5,
ZK512.2, ZK686.2

GO term: ribonucleoprotein granule
A non-membranous macromolecular complex containing proteins and translationally silenced mRNAs. RNA granules contain proteins that control the localization, stability, and translation of their RNA cargo. Different types of RNA granules (RGs) exist, depending on the cell type and cellular conditions.
Identifier: GO:0035770
Synonyms: mRNP granule; RNP granule
Parent terms: is a intracellular membraneless organelle; is a supramolecular complex
Child terms with annotated genes: cytoplasmic ribonucleoprotein granule (160); nuclear ribonucleoprotein granule (48)
